# translation initiation pathway

Organism: Homo sapiens
Source: Rat Genome Database Pathway Ontology annotations
Evidence codes: ISO sequence orthology; TAS traceable author statement

Translation initiation is the first, the rate-limiting and the most regulated step of translation. It involves the formation of a scanning- competent small ribosomal subunit. Upon finding the initiation codon, scanning is stopped, the large 60S subunit joins, and an elongation-competent 80S ribosome is formed.

Genes annotated directly (34):
- EIF3B (eukaryotic translation initiation factor 3 subunit B): TAS PMID:24499181
- EIF4A1 (eukaryotic translation initiation factor 4A1): TAS PMID:21427765; TAS PMID:24450646
- EIF3D (eukaryotic translation initiation factor 3 subunit D): TAS PMID:24499181
- EIF3E (eukaryotic translation initiation factor 3 subunit E): TAS PMID:24499181
- PABPC1 (poly(A) binding protein cytoplasmic 1): TAS PMID:22815232; TAS PMID:24499181
- EIF2S3 (eukaryotic translation initiation factor 2 subunit gamma): TAS PMID:22815232; TAS PMID:24499181
- EIF4G2 (eukaryotic translation initiation factor 4 gamma 2): TAS PMID:22815232; TAS PMID:24499181
- EIF2S1 (eukaryotic translation initiation factor 2 subunit alpha): TAS PMID:22815232; TAS PMID:24499181
- EIF4A2 (eukaryotic translation initiation factor 4A2): TAS PMID:21427765; TAS PMID:24450646
- EIF2B4 (eukaryotic translation initiation factor 2B subunit delta): TAS PMID:22815232
- EIF3G (eukaryotic translation initiation factor 3 subunit G): TAS PMID:24499181
- EIF4H (eukaryotic translation initiation factor 4H): TAS PMID:21427765
- EIF3C (eukaryotic translation initiation factor 3 subunit C): TAS PMID:24499181
- EIF2S2 (eukaryotic translation initiation factor 2 subunit beta): TAS PMID:22815232; TAS PMID:24499181
- EIF2B1 (eukaryotic translation initiation factor 2B subunit alpha): TAS PMID:22815232
- EIF3L (eukaryotic translation initiation factor 3 subunit L): TAS PMID:24499181
- EIF3F (eukaryotic translation initiation factor 3 subunit F): TAS PMID:24499181
- EIF3M (eukaryotic translation initiation factor 3 subunit M): TAS PMID:24499181
- EIF1 (eukaryotic translation initiation factor 1): TAS PMID:24499181
- EIF3K (eukaryotic translation initiation factor 3 subunit K): TAS PMID:24499181
- EIF3A (eukaryotic translation initiation factor 3 subunit A): TAS PMID:24499181
- EIF5 (eukaryotic translation initiation factor 5): ISO PMID:8464924
- EIF2B2 (eukaryotic translation initiation factor 2B subunit beta): TAS PMID:22815232
- EIF3H (eukaryotic translation initiation factor 3 subunit H): TAS PMID:24499181
- EIF5B (eukaryotic translation initiation factor 5B): TAS PMID:24499181
- EIF1AX (eukaryotic translation initiation factor 1A X-linked): TAS PMID:24499181
- EIF3I (eukaryotic translation initiation factor 3 subunit I): TAS PMID:24499181
- EIF4E (eukaryotic translation initiation factor 4E): TAS PMID:24499181
- EIF2B5 (eukaryotic translation initiation factor 2B subunit epsilon): TAS PMID:22815232
- EIF2B3 (eukaryotic translation initiation factor 2B subunit gamma): TAS PMID:22815232
- DHX29 (DExH-box helicase 29): TAS PMID:21427765
- EIF3J (eukaryotic translation initiation factor 3 subunit J): TAS PMID:24499181
- EIF4B (eukaryotic translation initiation factor 4B): TAS PMID:21427765
- EIF4G1 (eukaryotic translation initiation factor 4 gamma 1): TAS PMID:22815232; TAS PMID:24499181

Identifier: PW:0000580
Parent terms: part of translation pathway
